Organism: Homo sapiens
Source: Harmonizome
curated annotations of genes with biological processes

HMGCS1, HMGCS2 (isoprenoid biosynthetic process via mevalonate)
AKT2, ANXA1, ANXA2, C2CD5, DOC2B, SNCA (positive regulation of vesicle fusion; Any process that activates or increases the frequency, rate or extent of vesicle fusion. (Gene Ontology, GO_0031340))
LRP5, LRRC17, PTPRC, SBDS, TP53 (bone marrow development; The process whose specific outcome is the progression of the bone marrow over time, from its formation to the mature structure. (Gene Ontology, GO_0048539))
GAL, TGFB2 (positive regulation of hair follicle maturation; Any process that activates or increases the frequency, rate or extent of hair follicle maturation. (Gene Ontology, GO_0048818))
ENPP7, PRKCD (regulation of sphingomyelin catabolic process; Any process that modulates the frequency, rate or extent of sphingomyelin catabolic process. (Gene Ontology, GO_2000754))
PYM1 (exon-exon junction complex disassembly)
LIPT2, MT3, RNF34 (regulation of oxygen metabolic process; Any process that modulates the frequency, rate or extent of oxygen metabolic process. (Gene Ontology, GO_2000374))
ATF4 (L-asparagine metabolic process; The chemical reactions and pathways involving L-asparagine, (2S)-2-amino-3-carbamoylpropanoic acid. (Gene Ontology, GO_0070982))
CLDN5, MFSD2A (establishment of blood-retinal barrier)
IRX3, TBX5 (atrioventricular bundle cell differentiation; The process in which a relatively unspecialized cell acquires the specialized structural and/or functional features of a cell of the atrioventricular bundle. These cells are specialized cardiomyocytes that transmit signals from the AV node to the cardiac Purkinje fibers. (Gene Ontology, GO_0003167))
P4HB (interleukin-23-mediated signaling pathway; A series of molecular signals initiated by the binding of interleukin-23 to a receptor on the surface of a cell, and ending with regulation of a downstream cellular process, e.g. transcription. (Gene Ontology, GO_0038155))
SLC29A1, SLC29A2, VDAC3 (adenine transport; The directed movement of adenine, 6-aminopurine, into, out of or within a cell, or between cells, by means of some agent such as a transporter or pore. (Gene Ontology, GO_0015853))
ACLY, MDH1, MDH1B, NIT2, PCK1 (oxaloacetate metabolic process; The chemical reactions and pathways involving oxaloacetate, the anion of oxobutanedioic acid, an important intermediate in metabolism, especially as a component of the TCA cycle. (Gene Ontology, GO_0006107))
TRABD2A, TRABD2B (regulation of protein oxidation)
SLC25A19 (deoxynucleotide transport; The directed movement of a deoxynucleotide, a deoxyribonucleoside in ester linkage to phosphate, commonly at the 5' position of deoxyribose, into, out of or within a cell. (Gene Ontology, GO_0030302))
GRIK2 (sensory perception of cold stimulus)
PNP (deoxyadenosine catabolic process; The chemical reactions and pathways resulting in the breakdown of deoxyadenosine, 2-deoxyribosyladenine, one of the four major nucleosides of DNA. (Gene Ontology, GO_0006157))
DERA, NUDT1, UPB1 (nucleoside catabolic process; The chemical reactions and pathways resulting in the breakdown of any one of a family of organic molecules consisting of a purine or pyrimidine base covalently bonded to a sugar ribose (a ribonucleoside) or deoxyribose (a deoxyribonucleoside). (Gene Ontology, GO_0009164))
GCSH, LIPT1, LIPT2, NDUFAB1, NNAT (protein lipoylation; The addition of a lipoyl group to an amino acid residue in a protein. (Gene Ontology, GO_0009249))
FLNB (positive regulation of pancreatic juice secretion; Any process that increases the rate, frequency or extent of pancreatic juice secretion, the regulated release of pancreatic juice by the exocrine pancreas into the upper part of the intestine. (Gene Ontology, GO_0090187))
DDR2, TPI1 (glyceraldehyde-3-phosphate biosynthetic process; The chemical reactions and pathways resulting in the formation of glyceraldehyde-3-phosphate, an important intermediate in glycolysis. (Gene Ontology, GO_0046166))
SRR (D-amino acid biosynthetic process; The chemical reactions and pathways resulting in the formation of D-amino acids, the D-enantiomers of amino acids. (Gene Ontology, GO_0046437))
SLC66A1, SLC15A4, SLC38A3, SLC3A1, SLC7A1, SLC7A7 (basic amino acid transport; The directed movement of basic amino acids, amino acids with a pH above 7, into, out of or within a cell, or between cells, by means of some agent such as a transporter or pore. (Gene Ontology, GO_0015802))
HNMT (imidazole-containing compound catabolic process; The chemical reactions and pathways resulting in the breakdown of imidazoles, five-membered organic heterocycle containing two nitrogen atoms at positions 1 and 3, or any of its derivatives; compounds containing an imidazole skeleton. (Gene Ontology, GO_0052805))
CDKN2B, LCP1, PDK2, USF1, XBP1 (cellular response to nutrient; Any process that results in a change in state or activity of a cell (in terms of movement, secretion, enzyme production, gene expression, etc.) as a result of a nutrient stimulus. (Gene Ontology, GO_0031670))
MC4R, SLC24A4 (regulation of eating behavior)
GATA3, LHX1, PKD1, PKD2, WNT11 (nephric duct development; The process whose specific outcome is the progression of a nephric duct over time, from its initial formation to a mature structure. A nephric duct is a tube that drains a primitive kidney. (Gene Ontology, GO_0072176))
SHH (T cell lineage commitment; The process in which a lymphoid progenitor cell becomes committed to becoming any type of T cell. (Gene Ontology, GO_0002360))
AP3D1 (synaptic vesicle budding from endosome)
CHRNA3, CHRNB2, CHRNB4 (synaptic transmission involved in micturition; The process of communication from a neuron to a smooth muscle in the bladder that contributes to the expulsion of urine from the body. (Gene Ontology, GO_0060084))

Collection: GO Biological Process Annotations 2023
